Organism: Mus musculus
Source: Enrichr library Mouse Gene Atlas
Set type: genes expressed above or below average in a tissue or tissue sample
Resource: http://biogps.org/downloads/

Genes (199):
Rab42, Npr3, Hoxd3, Dab2, Cst8, Cldn14, Tpst2, Foxi1, Cidec, Lep, Mettl23, Ces5a, Emid1, 4930483C01Rik, Ccno, Steap4, Drc12, Snord89, Usp20, Cst12, Araf, Syt12, Csn2, Plekha3, Defb2,
Tmt1a, Gfra1, Ca3, Armcx6, Lman2, Lrcol1, 1500011B03Rik, Chrna2, Crisp1, Lipi, Acvr1c, Serpina1f, Retnla, Hrct1, Hoxb2, Bcl2l15, Fabp4, Glul, Spink10, Wfdc6a, Defb13, Phf6, Ros1, Fut1, Enpp5,
Lcn5, Gfpt1, Rhcg, Adipoq, Wars1, Ccdc80, Pate6, Dynlt4, Timd7-ps, Pate5, Hpdl, Aoc3, Adam28, B230114P17Rik, Hoxb3, Lcn8, Zbtb20, Rprd1a, LOC100503057, Crisp4, Apol6, Hoxb4, Adgrg2, Gstm7, C4bp,
Adrb3, Gstm6, Atp2b3, Slc1a5, Rnase10, Gpx5, St6gal1, Prrg3, Defb21, Cuzd1, Cdo1, Hoxb6, Hacd2, Chrdl1, Aldh1a7, Clu, Mid1ip1, Defb42, C1qtnf9, Glb1l2, Cfd, Crip1, Cstdc2, 9230102K24Rik, Dpy19l4,
Lcn12, Ido1, Atg4a, Kcnk1, Sort1, LOC100503868, Lap3, Sucnr1, Isyna1, Gm266, Pank3, Defb15, Csn1s2a, Tmed4, Slc38a5, Ip6k2, Slc30a2, Adcy8, Defb11, Serpina3c, Tecta, AU017263, Myo3b, Bmyc, Spink8,
Mospd1, 9230110F11Rik, Iqank1, Ramp3, Snapc4, Cst11, Ap5z1, Cav2, Hoxd8, Tmem150c, Cldn2, Nav2, Cad, Eddm13, Prss12, Rasd1, Man1a, Adam7, Lrrc74b, AU015791, Plin4, 5033403F01Rik, Rbm11, Tmem212, Defb41,
Ltc4s, Mbnl3, Hoxd4, Cirbp, Prrg1, Mroh2a, BB144871, Spink12, Muc5b, Eppin, 1810062G17Rik, Ceacam10, Dcdc2a, Cyb561, Muc15, Dmrt2, B3galt2, Acbd7, Wfdc15b, Ppy, Rmst, AI448005, Ntsr2, BC048679, Nnmt,
Abcd2, Ly6f, Spin2c, Plaat3, Obp2a, Ap1s2, Defb35, Depdc7, Csn1s1, Spint4, Iah1, Gpx6, Sytl4, Defb29, Gstm2, Teddm2, Cnga2, Zfp185, Hoxc8, Lcn9, D530031A16Rik, Retn, Enpp1, Gspt2

Set: adipose white
